Organism: Homo sapiens
Source: miEAA, miRWalk Pathways mature

microRNAs (32):
- hsa-miR-98-5p
- hsa-miR-125b-5p
- hsa-miR-760
- hsa-miR-335-5p
- hsa-miR-30c-2-3p
- hsa-miR-193b-3p
- hsa-miR-92a-3p
- hsa-miR-3176
- hsa-miR-320a-3p
- hsa-miR-615-3p
- hsa-miR-192-5p
- hsa-miR-124-3p
- hsa-miR-1301-3p
- hsa-miR-148b-3p
- hsa-miR-769-3p
- hsa-miR-30a-5p
- hsa-miR-149-5p
- hsa-miR-29c-3p
- hsa-miR-215-5p
- hsa-miR-26b-5p
- hsa-let-7e-5p
- hsa-miR-106b-5p
- hsa-let-7f-5p
- hsa-miR-18a-5p
- hsa-let-7b-5p
- hsa-miR-32-5p
- hsa-miR-186-5p
- hsa-miR-10b-5p
- hsa-miR-155-5p
- hsa-miR-10a-5p
- hsa-miR-19b-3p
- hsa-miR-96-5p

microRNA set: P00014 Cholesterol biosynthesis
